# Schlafen family (SLFN)

Organism: Homo sapiens
Source: HGNC gene groups

References: PMID:19619625.

Members (7):
SLFN11, SLFN12, SLFN12L, SLFN13, SLFN14, SLFN5, SLFNL1

Identifier: HGNC group 1110
